Organism: Homo sapiens
Source: Enrichr library Rummagene signatures
Set type: gene sets mined from supplementary tables of open-access papers
Resource: https://rummagene.com/

Labelled down (394):
ACADL, ACER1, ACOT1, ACOT2, ACOX1, ACOX2, ACSL1, ACSS2, ACVR1C, ADCY6, ADGRG1, ADSS1, AGR2, AK8, ALDH2, ALDH4A1, ALDH5A1, ALOX12, ALOX12B, ALOX15B, AMOTL2, ANG, ANKK1, ANXA9, AP1M2,
APOB, ARHGEF19, ARHGEF37, ARHGEF38, ASPH, ATG9B, ATP13A5, ATP1A1, ATP1B1, ATP2C2, ATP6V0A4, ATP6V1C2, BCAR3, BCAS1, BCL7A, BDNF, BEST2, BEST3, BMP4, BNIP3, BNIPL, BOK, BTC, BTG2, C1QTNF1,
C1QTNF7, C2CD2, CA6, CA9, CAB39L, CALML3, CALML5, CALN1, CAMKK1, CAMSAP3, CAP2, CAPN13, CARMIL3, CARNS1, CDC42EP4, CDKN2C, CDSN, CEACAM19, CEBPA, CERS4, CES4A, CHADL, CHDH, CHI3L1, CHIT1,
CHPT1, CHRM1, CKB, CLMN, CMYA5, CPA1, CRABP2, CRB3, CRISP2, CRYAB, CST6, CTF1, CX3CL1, CYB5R2, CYP2W1, DAPK2, DCST2, DCUN1D3, DDIT3, DEFB1, DEGS2, DES, DHCR24, DMKN, DNAJA4,
DNASE1L2, DTNA, E2F2, ECHDC2, EEF1A2, EFNA3, EFS, ELOVL5, EML2, EMP2, ENTREP1, EPHA1, EPHX1, EPHX2, EPS8L1, ESR1, EVPL, FAAH, FABP7, FADS3, FAM131C, FAM13A, FAM178B, FAM184A, FASN,
FBXO17, FBXO2, FBXO27, FMO2, FOXI1, FXYD3, GALNT15, GAPDHS, GCAT, GDF5, GFAP, GGT6, GHR, GJB3, GJB4, GJB5, GPC6, GPD1, GPT, GPT2, GPX3, GRB7, GRK3, GSN, GSTM2,
HADH, HDHD3, HIF3A, HMGA1, HMGCS2, HOGA1, HRCT1, HSBP1L1, HSD17B13, HSDL2, HSPA1B, HSPA2, HSPB3, HYAL4, IL17RE, IL38, IMMP2L, INHA, INPP5J, ITGA7, ITPRID1, IZUMO4, JPH1, KANK1, KANK4,
KCNAB1, KCNJ12, KCNJ18, KCNQ4, KCTD1, KIAA0319, KIF12, KIFC2, KLHDC7A, KLHL26, KLK10, KLK5, KRT17, KRT2, KRT6A, KRT6B, KRT6C, KRT78, KRT79, KRT8, KRTCAP3, KRTDAP, LCN2, LEP, LGALS7,
LGALS7B, LGI3, LIN7B, LLGL2, LMF1, LNX1, LPIN1, LPIN3, LPL, LSMEM2, LY6G5B, LY6G6C, LYNX1, LYNX1-SLURP2, MACROD2, MAN2A2, MAP3K9, MESP1, MEST, MGAT3, MISP, MMD, MNMIP1, MOCS1, MPIG6B,
MRNIP, MROH6, MSMB, MT4, MUSTN1, MYH3, NCCRP1, NCS1, NDRG4, NECAB3, NEDD4L, NGEF, NHSL3, NKPD1, NNAT, NOL3, NPC1L1, NPR2, NPY1R, NWD1, OBP2A, OBP2B, OCLN, OPLAH, OSBPL1A,
OSGIN2, OTX1, OXCT1, PALMD, PAQR7, PCYT2, PDE11A, PECR, PELI3, PFKFB3, PHKG1, PHLDA3, PKD1L2, PKP2, PKP3, PLAAT5, PLCB4, PLD6, PLEKHG6, PLIN5, PLPP2, PLXNA4, PLXNB1, PM20D1, PNPLA2,
PODXL2, PPL, PPP1R1B, PRDX2, PRKAR2B, PRKN, PRPH, PRR15L, PRSS1, PRSS2, PRSS27, PRSS3, PRSS3P2, PRSS8, PRX, PSCA, PSORS1C2, PTK6, QDPR, RAC3, RAMP1, RAPGEFL1, RASEF, RASL11A, RBBP8NL,
RBP7, RDH5, RHOD, RHPN2, RHPN2P1, RNF208, RORC, S100A1, S100A14, SBK1, SBSN, SBSPON, SCARB1, SCN4A, SCNN1A, SDC4, SEL1L2, SELENBP1, SEMA3B, SEMA3G, SERINC2, SERPINA12, SGCA, SH2D4A, SH3BGR,
SHROOM3, SLC14A1, SLC1A5, SLC1A6, SLC22A5, SLC25A1, SLC25A23, SLC26A7, SLC27A2, SLC29A2, SLC44A4, SLC60A1, SLC6A9, SLC7A10, SLC8A2, SLPI, SLURP1, SORBS2, SOX10, SOX5, SOX8, STAP2, STARD10, SULT2B1, SYNE3,
SYNE4, SYNGR1, SYT8, TECR, TFAP2E, TGM1, THEM5, THRSP, TLCD2, TLN2, TMCC2, TMEM139, TMEM184A, TMEM213, TMEM25, TMEM253, TMEM254, TMEM79, TMPRSS6, TNNC1, TNNI2, TNNT2, TNS1, TRPV6, TSKU,
TSPAN1, TSPAN8, TST, TTC36, TTYH1, TYSND1, UPB1, UPK1A, USP2, USP54, VSIG10L, WHRN, WNT4, WWC1, ZG16B, ZNF219, ZNF296, ZNF385A, ZNF395

Gene set: PMC8300563-Table 5.Xlsx-Hyper KS Down KS-Gene Down
Study: PMC8300563
